# Slc37a4

Organism: Mus musculus
Source: miEAA, NPInter mature

microRNAs (7):
mmu-miR-133a-3p mmu-miR-29a-3p mmu-miR-29b-3p mmu-miR-29c-3p mmu-miR-743b-3p mmu-miR-767 mmu-miR-881-3p
